Organism: Xenopus laevis
Source: Alliance of Genome Resources disease annotations
Evidence codes: IEA electronic annotation

Associated genes (2):
- ap1s2.L (adaptor related protein complex 1 subunit sigma 2 L homeolog): implicated via orthology, IEA based on AP1S2 (Hsa)
- ap1s2.S (adaptor related protein complex 1 subunit sigma 2 S homeolog): implicated via orthology, IEA based on AP1S2 (Hsa)

Disease: syndromic X-linked intellectual disability 5
A syndromic X-linked intellectual disability characterized by intellectual disability and variable features including choreoathetosis, hydrocephalus, Dandy-Walker malformation, seizures, and iron or calcium deposition in the brain that has material basis in mutation in the AP1S2 gene on chromosome Xp22.
Identifier: DOID:0060800
Synonyms: Dandy-Walker malformation with mental retardation, basal ganglia disease, and seizures; Fried syndrome; mental retardation, X-linked 59; mental retardation, X-linked syndromic 21; mental retardation, X-linked syndromic 5; mental retardation, X-linked syndromic, Fried type
Parent terms: is a syndromic X-linked intellectual disability; is a X-linked recessive disease; is a visual epilepsy; is a Dandy-Walker syndrome; is a basal ganglia disease
